Organism: Caenorhabditis elegans
Source: Alliance of Genome Resources disease annotations
Evidence codes: IEA electronic annotation

Associated genes (1):
- dld-1 (Dihydrolipoyl dehydrogenase, mitochondrial): implicated via orthology, IEA based on DLD (Hsa)

Disease: dihydrolipoamide dehydrogenase deficiency
A maple syrup urine disease characterized biochemically by a combined deficiency of the branched-chain alpha-keto acid dehydrogenase complex (BCKDC), pyruvate dehydrogenase complex (PDC), and alpha-ketoglutarate dehydrogenase complex (KGDC) and that has material basis in homozygous or compound heterozygous mutation in the DLD gene on chromosome 7q31.
Identifier: DOID:0061204
Synonyms: Congenital Infantile Lactic Acidosis due to LAD Deficiency; DLDD; DLD deficiency; DLD-RELATED DISORDER; E3 Deficiency; Lipoamide Dehydrogenase Deficiency, Lactic Acidosis due to
Parent terms: is a autosomal recessive disease; is a Congenital Infantile Lactic Acidosis; is a maple syrup urine disease
